Organism: Saccharomyces cerevisiae S288C
Source: Saccharomyces Genome Database phenotype annotations

Genes whose perturbation gives this phenotype (1):
- FEN2 (Fen2p): null, classical genetics, reduction in the percentage of paraquat treated cells with up to three large vacuoles per cell, incr PMID:41260035

Phenotype: vacuolar morphology: abnormal (paraquat)
Parent terms: is a vacuolar morphology: abnormal
